PMC9304422-41698 2022 295 MOESM3 ESM.xlsx-DM naiveCD4Tcells-Genes DMPK
Homo sapiens, Enrichr library Rummagene kinases

Study: PMC9304422
Set type: gene sets mined from supplementary tables of open-access papers
Resource: https://rummagene.com/

Genes (130):
IFT140, MTCH1, USF2, SMC3, CACNA1C, MAP3K10, C1QTNF12, BCL6, EBF3, PEDS1, WNT6, SGTA, HAPLN4, CALHM1, CRAMP1, EXOC2, NUDCD3, GSTP1, CACNA1I, PRXL2B, NCOR1, RTN4R, PTPRN2, API5, LMNA,
PPP1R12C, IFITM5, SPIRE2, HSD17B1, RIMKLA, ASPG, METTL13, WBP4, MYH14, IRGC, TTC21B, DNAJB1, ZNF562, SLC39A7, DEPDC5, SH3BP4, ASAP2, RNF220, ATPSCKMT, KCNH6, APOE, CYTH3, CSTF2T, ODAD1, ELL2,
OTOP3, NUCB2, FEZF2, DUS1L, SLC6A1, RNF8, FGFRL1, EGR4, SLC25A40, PRKN, CPD, REX1BD, PRM2, CRY2, KLHDC4, ZFP42, SIGIRR, RPS19, MINDY1, DNALI1, COL18A1, GALNT9, NFIC, BORCS5, NFKB2,
LYST, CACNG1, TBCD, SLC15A4, VAV2, ZC3H3, QTGAL, FBXO33, TYMP, SLC29A1, ADAMTS2, STK11, CCND1, CKAP4, ZNF266, FBN2, KCNG3, KCNQ3, EFNA2, ATG7, KLHL17, EPSTI1, ZNF469, CASKIN2, GABARAP,
RARRES1, NSG1, DIXDC1, SLC6A5, SLC44A1, PLCD3, COL5A1, DNAH10, NEURL1, KCNQ2, UBE2K, MAT2B, ITPK1, PEDS1-UBE2V1, WFS1, ZNF561, NXN, MMP25, MEAK7, FAM20C, LMAN2, USP36, PITRM1, NALF1, ROBO2,
SLC6A4, EMID1, VGLL4, EIF5, OTUD7B
